Set: isoflavone
Species: Homo sapiens
Database: Harmonizome dataset GeneRIF Biological Term Annotations
Set type: biological term
Association: gene-biological term associations from literature-supported statements describing functions of genes
Measurement: association by literature curation

Genes (13):
ESR2, HSD17B1, CYP1A1, COMT, IL10, RELA, TNFRSF10B, TOP2A, MAP3K5, IGF1, SHBG, MMP2, CYP1B1
